Bifidobacterium adolescentis ATCC 15703: curated Gene Ontology annotations
Source: UniProt-GOA
Evidence codes: EXP inferred from experiment; IDA direct assay; ISS sequence or structural similarity

galactomannan metabolic process (biological process, GO:0051069)
- BAD_1030 (Mannan endo-1,4-beta-mannosidase): involved in, ISS

glucomannan metabolic process (biological process, GO:0010391)
- BAD_1030: involved in, ISS

mannan catabolic process (biological process, GO:0046355)
- BAD_1030: involved in, IDA PMID:23064345

beta-galactosidase activity (molecular function, GO:0004565)
- bgaC (Beta-galactosidase BgaC): enables, EXP PMID:33427933

homoserine O-acetyltransferase activity (molecular function, GO:0004414)
- metAA (Homoserine O-acetyltransferase): enables, EXP PMID:28581482

mannan binding (molecular function, GO:2001065)
- BAD_1030: enables, IDA PMID:23064345

mannan endo-1,4-beta-mannosidase activity (molecular function, GO:0016985)
- BAD_1030: enables, IDA PMID:23064345

oligosaccharide reducing-end xylanase activity (molecular function, GO:0033951)
- xylA (Reducing end xylose-releasing exo-oligoxylanase): enables, EXP PMID:17586675

sucrose phosphorylase activity (molecular function, GO:0009018)
- sucP (Sucrose phosphorylase): enables, EXP PMID:20691225; enables, EXP PMID:14740189
